# dyschromatosis, ichthyosis, deafness, and atopic disease

Organism: Rattus norvegicus
Source: Alliance of Genome Resources disease annotations
Evidence codes: IEA electronic annotation

A syndrome characterized by generalized hyperpigmentation with hypopigmented spots, ichthyosis, sensorineural hearing loss, atopic dermatitis, asthma, and allergic rhinitis that has material basis in compound heterozygous mutation in the OSBPL2 gene on chromosome 20q13.

Associated genes (1):
- Osbpl2 (oxysterol binding protein-like 2): implicated via orthology, IEA based on OSBPL2 (Hsa)

Identifier: DOID:0070723
Synonyms: DIDA
Parent terms: is a autosomal recessive disease; is a syndrome
